Trichuris trichiura: curated Gene Ontology annotations
Source: UniProt-GOA
Evidence codes: IDA direct assay

dopachrome isomerase activity (molecular function, GO:0004167)
- P81748 (Macrophage migration inhibitory factor homolog): enables, IDA PMID:11439086

phenylpyruvate tautomerase activity (molecular function, GO:0050178)
- P81748: enables, IDA PMID:11439086
